Organism: Homo sapiens
Source: GTRD 20.06 (part 2 of 5)
Method: at least one ChIP-seq meta-cluster of the factor in the promoter, -1000 to +100 bp from the transcription start site

Bound genes, continued:
CUL1, CUL2, CUL3, CUL4A, CUL4B, CUL5, CUL7, CUL9, CUTA, CUTC, CUX1, CUX2, CWC15, CWC22, CWC25, CWC27, CXADR, CXCL1, CXCL12, CXCL16, CXCL2, CXCL3, CXCL6, CXCR4, CXorf38,
CXorf58, CXXC1, CXXC5, CXXC5-AS1, CYB561, CYB561A3, CYB561D1, CYB561D2, CYB5A, CYB5D1, CYB5D2, CYB5R1, CYB5R4, CYB5R5, CYBA, CYBC1, CYBRD1, CYC1, CYCS, CYFIP1, CYFIP2, CYGB, CYLD, CYP11A1, CYP1A1,
CYP1B1, CYP1B1-AS1, CYP20A1, CYP24A1, CYP26A1, CYP26B1, CYP27A1, CYP27C1, CYP2E1, CYP2J2, CYP2R1, CYP2S1, CYP2T1P, CYP2U1, CYP2W1, CYP39A1, CYP46A1, CYP4F22, CYP4V2, CYP51A1, CYP51A1-AS1, CYREN, CYRIA, CYRIB, CYSRT1,
CYSTM1, CYTH1, CYTH2, CYTH3, CZIB, CZIB-DT, D2HGDH, DAAM2, DAB1, DAB2, DAB2IP, DACH2, DACT1, DACT3, DACT3-AS1, DAG1, DAGLA, DAGLB, DALRD3, DANCR, DAP, DAP-DT, DAP3, DAPK2, DAPK3,
DARS1-AS1, DAW1, DAZAP1, DAZAP2, DAZL, DBF4, DBI, DBIL5P, DBN1, DBNDD1, DBNDD2, DBNL, DBP, DBX2, DCAF1, DCAF11, DCAF12, DCAF13, DCAF15, DCAF16, DCAF17, DCAF4, DCAF5, DCAF6, DCAF7,
DCAF8, DCAKD, DCBLD1, DCBLD2, DCDC2, DCHS1, DCHS2, DCK, DCLK2, DCLK3, DCLRE1A, DCLRE1B, DCLRE1C, DCP1A, DCP1B, DCP2, DCPH1, DCPS, DCTD, DCTN1, DCTN5, DCTN6-DT, DCTPP1, DCUN1D1, DCUN1D2,
DCUN1D3, DCUN1D4, DCUN1D5, DCXR, DCXR-DT, DDAH1, DDAH2, DDB1, DDB2, DDHD1, DDHD1-DT, DDHD2, DDI2, DDIT3, DDIT4, DDIT4L, DDN, DDN-AS1, DDOST, DDR1, DDX1, DDX10, DDX11, DDX11-AS1, DDX11L10,
DDX11L17, DDX17, DDX18, DDX19A, DDX19A-DT, DDX19B, DDX21, DDX23, DDX24, DDX25, DDX31, DDX39A, DDX3X, DDX41, DDX42, DDX46, DDX49, DDX5, DDX50, DDX51, DDX54, DDX55, DDX56, DDX59, DDX6,
DEAF1, DECR1, DECR2, DEDD, DEDD2, DEF8, DEGS1, DEK, DELE1, DENND10, DENND11, DENND1A, DENND1B, DENND1C, DENND2A, DENND2B, DENND2C, DENND2D, DENND3, DENND3-AS1, DENND4A, DENND4B, DENND4C, DENND5A, DENND5B,
DENND5B-AS1, DENND6A, DENND6A-DT, DENND6B, DENR, DEPDC1, DEPDC1B, DEPDC4, DEPDC5, DEPDC7, DERA, DERL1, DERL2, DERL3, DESI1, DESI2, DET1, DEUP1, DEXI, DGAT1, DGAT2, DGAT2-DT, DGCR6L, DGCR8, DGKA,
DGKD, DGKE, DGKH, DGKI, DGKQ, DGKZ, DGLUCY, DGUOK, DHCR24, DHCR7, DHCR7-DT, DHDDS, DHDH, DHFR, DHFR2, DHH-AS1, DHODH, DHPS, DHRS1, DHRS11, DHRS12, DHRS13, DHRS3, DHRS4, DHRS4-AS1,
DHRS4L1, DHRS4L2, DHRS7, DHTKD1, DHX15, DHX29, DHX30, DHX32, DHX33, DHX34, DHX35, DHX36, DHX40, DHX58, DHX8, DHX9, DIABLO, DIAPH1, DIAPH2, DIAPH3, DICER1, DICER1-AS1, DIDO1, DIP2A, DIP2B,
DIP2C, DIPK1A, DIPK1B, DIPK1C, DIPK2A, DIRAS1, DIRAS2, DIRC3, DIS3L, DIS3L-AS1, DIS3L2, DISC1, DISP2, DISP3, DIXDC1, DKC1, DKFZP434A062, DKK1, DKK3, DKKL1, DLAT, DLC1, DLD, DLEU2, DLG1,
DLG1-AS1, DLG3, DLG4, DLG5, DLGAP1, DLGAP3, DLGAP4, DLGAP4-AS1, DLK2, DLL1, DLL3, DLL4, DLST, DLX1, DLX2, DLX2-DT, DLX3, DLX4, DLX6, DMAC2L, DMAP1, DMC1, DMD, DMGDH, DMPK,
DMRT3, DMRTC2, DMTF1, DMTF1-AS1, DMTN, DMWD, DMXL1, DMXL2, DNA2, DNAAF1, DNAAF10, DNAAF11, DNAAF19, DNAAF3, DNAAF4, DNAAF4-CCPG1, DNAAF5, DNAAF9, DNAH1, DNAH10, DNAH11, DNAH14, DNAH2, DNAH7, DNAH8,
DNAI3, DNAI4, DNAI7, DNAJA1, DNAJA2, DNAJA2-DT, DNAJA3, DNAJA4, DNAJA4-DT, DNAJB1, DNAJB11, DNAJB12, DNAJB14, DNAJB2, DNAJB4, DNAJB5, DNAJB5-DT, DNAJB6, DNAJC1, DNAJC10, DNAJC11, DNAJC13, DNAJC14, DNAJC17, DNAJC2,
DNAJC22, DNAJC25, DNAJC25-GNG10, DNAJC27, DNAJC27-AS1, DNAJC28, DNAJC3, DNAJC3-DT, DNAJC30, DNAJC4, DNAJC5, DNAJC6, DNAJC7, DNAJC8, DNAJC9, DNAJC9-AS1, DNAL1, DNAL4, DNASE1, DNASE1L1, DNASE1L2, DNASE2, DND1, DNLZ, DNM1,
DNM1P46, DNM2, DNM3, DNMBP, DNMT1, DNMT3A, DNMT3B, DNPEP, DNPEP-AS1, DNPH1, DNTTIP1, DOC2A, DOCK1, DOCK10, DOCK3, DOCK4, DOCK5, DOCK6, DOCK7, DOCK7-DT, DOCK8, DOCK9, DOHH, DOK1, DOK3,
DOK4, DOK6, DOK7, DOLK, DOLPP1, DONSON, DORIP1, DOT1L, DOT1L-AS1, DPAGT1, DPCD, DPEP3, DPF1, DPF2, DPF3, DPH1, DPH6, DPH6-DT, DPH7, DPM1, DPM2, DPP10, DPP10-AS1, DPP3, DPP4,
DPP6, DPP7, DPP8, DPP9, DPY19L1, DPY19L2, DPY19L2P1, DPY19L2P3, DPY19L3, DPY19L4, DPY30, DPYD, DPYSL2, DPYSL3, DPYSL5, DR1, DRAM1, DRAM2, DRAP1, DRAXIN, DRC1, DRC10, DRC3, DRC4, DRC5,
DRC8, DRC9, DRD1, DRD2, DRD4, DRG1, DRG2, DRGX, DSC2, DSC3, DSCAML1, DSCC1, DSE, DSEL, DSEL-AS1, DSG2, DSN1, DSP, DSP-AS1, DST, DSTN, DSTYK, DTD1, DTD2, DTNA,
DTNBP1, DTWD1, DTWD2, DTX1, DTX2, DTX3, DTX3L, DTX4, DTYMK, DUBR, DUOX1, DUOXA1, DUS1L, DUS2, DUS3L, DUS4L, DUSP1, DUSP10, DUSP14, DUSP15, DUSP16, DUSP18, DUSP23, DUSP28, DUSP3,
DUSP4, DUSP5, DUSP6, DUSP7, DUSP8, DUSP9, DUT, DUT-AS1, DVL1, DVL2, DVL3, DXO, DYM, DYNC1H1, DYNC1I1, DYNC1LI1, DYNC1LI2, DYNC1LI2-DT, DYNC2H1, DYNC2I1, DYNC2I2, DYNLL1, DYNLL2, DYNLL2-DT, DYNLRB2,
DYNLT1, DYNLT2, DYNLT2B, DYNLT3, DYNLT4, DYNLT5, DYRK1A, DYRK1B, DYRK2, DYRK3, DYRK3-AS1, DYRK4, DYSF, DZANK1, DZIP3, E2F1, E2F3, E2F4, E2F5, E2F6, E2F7, E2F8, EAF2, EAPP, EARS2,
EBAG9, EBF1, EBF2, EBF3, EBF4, EBI3, EBLN3P, EBNA1BP2, EBP, EBPL, ECD, ECE1, ECE2, ECEL1, ECEL1P2, ECH1, ECHDC1, ECHDC2, ECI1, ECI2, ECI2-DT, ECPAS, ECSIT, ECT2, EDARADD,
EDC3, EDC4, EDEM1, EDEM2, EDF1, EDIL3, EDIL3-DT, EDRF1, EDRF1-DT, EED, EEF1A1, EEF1A1P23, EEF1A2, EEF1AKMT1, EEF1AKMT2, EEF1AKMT3, EEF1D, EEF1E1, EEF2, EEF2K, EEF2KMT, EEFSEC, EEIG1, EEIG2, EEPD1,
EFCAB13, EFCAB14, EFCAB6, EFCAB6-DT, EFCC1, EFEMP1, EFEMP2, EFHB, EFHC1, EFHC2, EFHD1, EFHD2, EFL1, EFNA1, EFNA2, EFNA3, EFNA4, EFNA4-EFNA3, EFNA5, EFNB2, EFNB3, EFR3B, EFS, EFTUD2, EGFL7,
EGFLAM, EGFR, EGLN2, EGLN3, EGR1, EGR2, EGR4, EHBP1, EHBP1-AS1, EHBP1L1, EHD1, EHD2, EHD3, EHD4, EHF, EHHADH, EHMT1, EHMT2, EI24, EID1, EID3, EIF1, EIF1AD, EIF1AX, EIF1B,
EIF2A, EIF2AK1, EIF2AK2, EIF2AK3-DT, EIF2AK4, EIF2B1, EIF2B2, EIF2B3, EIF2B4, EIF2B5, EIF2D, EIF2S1, EIF2S2, EIF2S3, EIF3A, EIF3B, EIF3D, EIF3F, EIF3G, EIF3H, EIF3I, EIF3J, EIF3J-DT, EIF3K, EIF3L,
EIF3M, EIF4A1, EIF4A2, EIF4A3, EIF4B, EIF4E1B, EIF4E2, EIF4E3, EIF4EBP1, EIF4EBP2, EIF4EBP3, EIF4ENIF1, EIF4G1, EIF4G2, EIF4G3, EIF4H, EIF5, EIF5A, EIF5B, EIF6, EIPR1, ELAC1, ELAC2, ELAPOR1, ELAPOR2,
ELAVL1, ELAVL2, ELAVL3, ELF1, ELF2, ELF4, ELFN2, ELK1, ELK3, ELK4, ELL, ELL3, ELMO2, ELMO3, ELMOD1, ELMOD2, ELOA, ELOA-AS1, ELOB, ELOC, ELOVL1, ELOVL2, ELOVL2-AS1, ELOVL5, ELOVL7,
ELP1, ELP2, ELP5, ELP6, EMBP1, EMC1, EMC1-AS1, EMC10, EMC2, EMC3, EMC6, EMC7, EMC9, EMD, EME2, EMG1, EMG1-1, EMID1, EMILIN2, EMILIN3, EML1, EML2, EML3, EML4, EML6,
EMP2, EMP3, EMX1, EMX2, EMX2OS, EN1, EN2, EN2-DT, ENAH, ENC1, ENDOD1, ENDOV, ENGASE, ENHO, ENKD1, ENKUR, ENO1, ENO1-AS1, ENO2, ENO3, ENO4, ENOPH1, ENOSF1, ENOX2, ENPP1,
ENPP3, ENPP5, ENSA, ENSG00000004866, ENSG00000063587, ENSG00000064489, ENSG00000100101, ENSG00000105889, ENSG00000111671, ENSG00000111780, ENSG00000111850, ENSG00000112541, ENSG00000115239, ENSG00000120709, ENSG00000124224, ENSG00000124593, ENSG00000130703, ENSG00000133961, ENSG00000137843, ENSG00000139323, ENSG00000140650, ENSG00000141858, ENSG00000141979, ENSG00000142539, ENSG00000144785,
ENSG00000145075, ENSG00000145391, ENSG00000145979, ENSG00000148362, ENSG00000149557, ENSG00000151067, ENSG00000151327, ENSG00000156273, ENSG00000158169, ENSG00000158747, ENSG00000159216, ENSG00000159239, ENSG00000159712, ENSG00000163602, ENSG00000164053, ENSG00000164616, ENSG00000166848, ENSG00000167774, ENSG00000167807, ENSG00000168852, ENSG00000169084, ENSG00000169093, ENSG00000170919, ENSG00000171570, ENSG00000171714,
ENSG00000172014, ENSG00000173366, ENSG00000174840, ENSG00000175170, ENSG00000176124, ENSG00000176700, ENSG00000176912, ENSG00000176933, ENSG00000176998, ENSG00000177173, ENSG00000177418, ENSG00000177776, ENSG00000177822, ENSG00000178081, ENSG00000178082, ENSG00000178636, ENSG00000178882, ENSG00000179082, ENSG00000179101, ENSG00000180610, ENSG00000180867, ENSG00000181135, ENSG00000181222, ENSG00000181511, ENSG00000182057,
ENSG00000182621, ENSG00000183514, ENSG00000183929, ENSG00000184220, ENSG00000185168, ENSG00000186047, ENSG00000186184, ENSG00000186301, ENSG00000186369, ENSG00000186448, ENSG00000186854, ENSG00000186940, ENSG00000187534, ENSG00000188002, ENSG00000188086, ENSG00000188280, ENSG00000188365, ENSG00000196096, ENSG00000196295, ENSG00000196605, ENSG00000196741, ENSG00000196951, ENSG00000197182, ENSG00000197536, ENSG00000197582,
ENSG00000197912, ENSG00000198211, ENSG00000198948, ENSG00000200084, ENSG00000203321, ENSG00000203441, ENSG00000203497, ENSG00000203546, ENSG00000203706, ENSG00000203709, ENSG00000203761, ENSG00000203804, ENSG00000204053, ENSG00000204060, ENSG00000204685, ENSG00000204709, ENSG00000204860, ENSG00000204894, ENSG00000205360, ENSG00000205464, ENSG00000205534, ENSG00000205794, ENSG00000206120, ENSG00000206145, ENSG00000206417,
ENSG00000206549, ENSG00000206828, ENSG00000213018, ENSG00000213120, ENSG00000213160, ENSG00000213204, ENSG00000213232, ENSG00000213386, ENSG00000213612, ENSG00000213888, ENSG00000213904, ENSG00000213999, ENSG00000214018, ENSG00000214330, ENSG00000214347, ENSG00000214369, ENSG00000214812, ENSG00000214826, ENSG00000214867, ENSG00000215067, ENSG00000215154, ENSG00000215158, ENSG00000215447, ENSG00000215464, ENSG00000215478,
ENSG00000215790, ENSG00000215802, ENSG00000215838, ENSG00000215878, ENSG00000216307, ENSG00000216775, ENSG00000217801, ENSG00000218027, ENSG00000218586, ENSG00000218676, ENSG00000219491, ENSG00000219926, ENSG00000220614, ENSG00000220666, ENSG00000220804, ENSG00000220884, ENSG00000220924, ENSG00000221990, ENSG00000223377, ENSG00000223473, ENSG00000223475, ENSG00000223478, ENSG00000223503, ENSG00000223508, ENSG00000223546,
ENSG00000223612, ENSG00000223635, ENSG00000223653, ENSG00000223714, ENSG00000223725, ENSG00000223734, ENSG00000223745, ENSG00000223749, ENSG00000223768, ENSG00000223791, ENSG00000223799, ENSG00000223813, ENSG00000223920, ENSG00000223935, ENSG00000224032, ENSG00000224040, ENSG00000224043, ENSG00000224086, ENSG00000224157, ENSG00000224167, ENSG00000224311, ENSG00000224318, ENSG00000224334, ENSG00000224337, ENSG00000224341,
ENSG00000224418, ENSG00000224426, ENSG00000224441, ENSG00000224466, ENSG00000224467, ENSG00000224505, ENSG00000224540, ENSG00000224565, ENSG00000224647, ENSG00000224680, ENSG00000224806, ENSG00000224887, ENSG00000224988, ENSG00000225039, ENSG00000225138, ENSG00000225169, ENSG00000225173, ENSG00000225194, ENSG00000225302, ENSG00000225398, ENSG00000225407, ENSG00000225422, ENSG00000225446, ENSG00000225510, ENSG00000225511,
ENSG00000225513, ENSG00000225530, ENSG00000225675, ENSG00000225727, ENSG00000225774, ENSG00000225806, ENSG00000225850, ENSG00000225880, ENSG00000225905, ENSG00000225938, ENSG00000225975, ENSG00000225979, ENSG00000225981, ENSG00000226054, ENSG00000226074, ENSG00000226200, ENSG00000226355, ENSG00000226386, ENSG00000226419, ENSG00000226427, ENSG00000226435, ENSG00000226510, ENSG00000226549, ENSG00000226564, ENSG00000226747,
ENSG00000226803, ENSG00000226819, ENSG00000226853, ENSG00000226856, ENSG00000226864, ENSG00000226912, ENSG00000226933, ENSG00000226944, ENSG00000226954, ENSG00000226964, ENSG00000226986, ENSG00000227036, ENSG00000227110, ENSG00000227141, ENSG00000227175, ENSG00000227195, ENSG00000227288, ENSG00000227295, ENSG00000227398, ENSG00000227438, ENSG00000227492, ENSG00000227540, ENSG00000227543, ENSG00000227589, ENSG00000227755,
ENSG00000227766, ENSG00000227775, ENSG00000227799, ENSG00000227946, ENSG00000227959, ENSG00000228015, ENSG00000228043, ENSG00000228175, ENSG00000228201, ENSG00000228242, ENSG00000228265, ENSG00000228274, ENSG00000228283, ENSG00000228288, ENSG00000228322, ENSG00000228323, ENSG00000228327, ENSG00000228350, ENSG00000228393, ENSG00000228404, ENSG00000228485, ENSG00000228616, ENSG00000228624, ENSG00000228703, ENSG00000228782,
ENSG00000228791, ENSG00000228801, ENSG00000228956, ENSG00000228998, ENSG00000229068, ENSG00000229106, ENSG00000229107, ENSG00000229204, ENSG00000229358, ENSG00000229367, ENSG00000229388, ENSG00000229485, ENSG00000229511, ENSG00000229539, ENSG00000229582, ENSG00000229666, ENSG00000229715, ENSG00000229766, ENSG00000229782, ENSG00000229836, ENSG00000229862, ENSG00000229931, ENSG00000229947, ENSG00000229970, ENSG00000230021,
ENSG00000230039, ENSG00000230084, ENSG00000230091, ENSG00000230104, ENSG00000230122, ENSG00000230142, ENSG00000230157, ENSG00000230185, ENSG00000230337, ENSG00000230500, ENSG00000230521, ENSG00000230530, ENSG00000230555, ENSG00000230641, ENSG00000230658, ENSG00000230665, ENSG00000230695, ENSG00000230769, ENSG00000230866, ENSG00000230910, ENSG00000230914, ENSG00000230955, ENSG00000231170, ENSG00000231188, ENSG00000231294,
ENSG00000231304, ENSG00000231441, ENSG00000231566, ENSG00000231584, ENSG00000231643, ENSG00000231770, ENSG00000231793, ENSG00000231856, ENSG00000231881, ENSG00000231909, ENSG00000231916, ENSG00000231920, ENSG00000232065, ENSG00000232098, ENSG00000232104, ENSG00000232185, ENSG00000232230, ENSG00000232298, ENSG00000232332, ENSG00000232352, ENSG00000232380, ENSG00000232480, ENSG00000232504, ENSG00000232599, ENSG00000232725,
ENSG00000232912, ENSG00000233008, ENSG00000233028, ENSG00000233058, ENSG00000233183, ENSG00000233203, ENSG00000233225, ENSG00000233246, ENSG00000233328, ENSG00000233396, ENSG00000233483, ENSG00000233509, ENSG00000233529, ENSG00000233547, ENSG00000233639, ENSG00000233643, ENSG00000233656, ENSG00000233797, ENSG00000233806, ENSG00000233825, ENSG00000233871, ENSG00000233937, ENSG00000234062, ENSG00000234233, ENSG00000234336,
ENSG00000234350, ENSG00000234383, ENSG00000234494, ENSG00000234509, ENSG00000234571, ENSG00000234636, ENSG00000234685, ENSG00000234688, ENSG00000234695, ENSG00000234699, ENSG00000234775, ENSG00000234961, ENSG00000235013, ENSG00000235058, ENSG00000235084, ENSG00000235105, ENSG00000235108, ENSG00000235151, ENSG00000235159, ENSG00000235214, ENSG00000235280, ENSG00000235316, ENSG00000235489, ENSG00000235501, ENSG00000235636,
ENSG00000235790, ENSG00000235910, ENSG00000235944, ENSG00000235994, ENSG00000236021, ENSG00000236153, ENSG00000236200, ENSG00000236269, ENSG00000236278, ENSG00000236333, ENSG00000236355, ENSG00000236514, ENSG00000236519, ENSG00000236617, ENSG00000236643, ENSG00000236677, ENSG00000236869, ENSG00000236894, ENSG00000236942, ENSG00000237004, ENSG00000237021, ENSG00000237276, ENSG00000237301, ENSG00000237351, ENSG00000237436,
ENSG00000237539, ENSG00000237580, ENSG00000237716, ENSG00000237753, ENSG00000237854, ENSG00000237863, ENSG00000237864, ENSG00000237945, ENSG00000237980, ENSG00000238045, ENSG00000238049, ENSG00000238058, ENSG00000238123, ENSG00000238132, ENSG00000238166, ENSG00000238168, ENSG00000238225, ENSG00000238279, ENSG00000238287, ENSG00000238290, ENSG00000238755, ENSG00000239445, ENSG00000239500, ENSG00000239523, ENSG00000239552,
ENSG00000239881, ENSG00000239911, ENSG00000239941, ENSG00000239969, ENSG00000239985, ENSG00000240006, ENSG00000240050, ENSG00000240063, ENSG00000240338, ENSG00000240429, ENSG00000240875, ENSG00000241622, ENSG00000241889, ENSG00000241990, ENSG00000242073, ENSG00000242242, ENSG00000242337, ENSG00000242759, ENSG00000242953, ENSG00000243024, ENSG00000243479, ENSG00000243501, ENSG00000243766, ENSG00000243915, ENSG00000244036,
ENSG00000244153, ENSG00000244239, ENSG00000244300, ENSG00000244490, ENSG00000244513, ENSG00000244560, ENSG00000244573, ENSG00000244627, ENSG00000244649, ENSG00000244879, ENSG00000245059, ENSG00000245281, ENSG00000245322, ENSG00000245468, ENSG00000245552, ENSG00000245694, ENSG00000245750, ENSG00000245768, ENSG00000245904, ENSG00000245910, ENSG00000245958, ENSG00000246095, ENSG00000246100, ENSG00000246250, ENSG00000246263,
ENSG00000246560, ENSG00000246596, ENSG00000246877, ENSG00000246889, ENSG00000247199, ENSG00000247317, ENSG00000247324, ENSG00000247699, ENSG00000247735, ENSG00000248015, ENSG00000248092, ENSG00000248127, ENSG00000248235, ENSG00000248275, ENSG00000248334, ENSG00000248587, ENSG00000248740, ENSG00000248925, ENSG00000248999, ENSG00000249085, ENSG00000249116, ENSG00000249129, ENSG00000249141, ENSG00000249149, ENSG00000249240,
ENSG00000249249, ENSG00000249330, ENSG00000249421, ENSG00000249494, ENSG00000249599, ENSG00000249650, ENSG00000249673, ENSG00000249679, ENSG00000249738, ENSG00000249740, ENSG00000249846, ENSG00000250039, ENSG00000250159, ENSG00000250222, ENSG00000250264, ENSG00000250299, ENSG00000250339, ENSG00000250343, ENSG00000250349, ENSG00000250385, ENSG00000250417, ENSG00000250432, ENSG00000250448, ENSG00000250519, ENSG00000250600,
ENSG00000250629, ENSG00000250644, ENSG00000250654, ENSG00000250692, ENSG00000250727, ENSG00000250762, ENSG00000250770, ENSG00000250850, ENSG00000250900, ENSG00000250938, ENSG00000250979, ENSG00000251003, ENSG00000251015, ENSG00000251131, ENSG00000251151, ENSG00000251161, ENSG00000251322, ENSG00000251396, ENSG00000251405, ENSG00000251461, ENSG00000251583, ENSG00000251604, ENSG00000252139, ENSG00000252211, ENSG00000253133,
ENSG00000253320, ENSG00000253330, ENSG00000253379, ENSG00000253395, ENSG00000253549, ENSG00000253552, ENSG00000253553, ENSG00000253582, ENSG00000253603, ENSG00000253618, ENSG00000253633, ENSG00000253666, ENSG00000253669, ENSG00000253695, ENSG00000253720, ENSG00000253798, ENSG00000253882, ENSG00000253917, ENSG00000253919, ENSG00000254010, ENSG00000254027, ENSG00000254223, ENSG00000254271, ENSG00000254333, ENSG00000254348,
ENSG00000254454, ENSG00000254483, ENSG00000254553, ENSG00000254554, ENSG00000254635, ENSG00000254678, ENSG00000254706, ENSG00000254732, ENSG00000254762, ENSG00000254779, ENSG00000254791, ENSG00000254854, ENSG00000254860, ENSG00000254929, ENSG00000254966, ENSG00000255050, ENSG00000255073, ENSG00000255121, ENSG00000255136, ENSG00000255139, ENSG00000255145, ENSG00000255182, ENSG00000255198, ENSG00000255234, ENSG00000255236,
ENSG00000255254, ENSG00000255292, ENSG00000255330, ENSG00000255432, ENSG00000255439, ENSG00000255507, ENSG00000255513, ENSG00000255517, ENSG00000255533, ENSG00000255568, ENSG00000255585, ENSG00000255663, ENSG00000255730, ENSG00000255835, ENSG00000255864, ENSG00000255872, ENSG00000255909, ENSG00000255916, ENSG00000255921, ENSG00000255949, ENSG00000255966, ENSG00000256028, ENSG00000256030, ENSG00000256073, ENSG00000256167,
ENSG00000256248, ENSG00000256377, ENSG00000256407, ENSG00000256500, ENSG00000256514, ENSG00000256591, ENSG00000256594, ENSG00000256632, ENSG00000256717, ENSG00000256742, ENSG00000256825, ENSG00000256861, ENSG00000256913, ENSG00000256925, ENSG00000256950, ENSG00000257052, ENSG00000257135, ENSG00000257155, ENSG00000257252, ENSG00000257303, ENSG00000257319, ENSG00000257327, ENSG00000257433, ENSG00000257489, ENSG00000257531,
ENSG00000257582, ENSG00000257599, ENSG00000257622, ENSG00000257718, ENSG00000257800, ENSG00000257830, ENSG00000257839, ENSG00000257921, ENSG00000257935, ENSG00000258017, ENSG00000258048, ENSG00000258072, ENSG00000258082, ENSG00000258101, ENSG00000258186, ENSG00000258256, ENSG00000258285, ENSG00000258290, ENSG00000258376, ENSG00000258384, ENSG00000258457, ENSG00000258469, ENSG00000258507, ENSG00000258539, ENSG00000258568,
ENSG00000258569, ENSG00000258611, ENSG00000258633, ENSG00000258653, ENSG00000258655, ENSG00000258658, ENSG00000258674, ENSG00000258677, ENSG00000258728, ENSG00000258748, ENSG00000258777, ENSG00000258788, ENSG00000258790, ENSG00000258881, ENSG00000258924, ENSG00000258957, ENSG00000258982, ENSG00000259003, ENSG00000259059, ENSG00000259060, ENSG00000259066, ENSG00000259088, ENSG00000259115, ENSG00000259132, ENSG00000259164,
ENSG00000259171, ENSG00000259205, ENSG00000259215, ENSG00000259275, ENSG00000259319, ENSG00000259346, ENSG00000259347, ENSG00000259349, ENSG00000259353, ENSG00000259363, ENSG00000259374, ENSG00000259404, ENSG00000259424, ENSG00000259461, ENSG00000259475, ENSG00000259498, ENSG00000259577, ENSG00000259609, ENSG00000259655, ENSG00000259685, ENSG00000259687, ENSG00000259717, ENSG00000259725, ENSG00000259738, ENSG00000259753,
ENSG00000259774, ENSG00000259784, ENSG00000259788, ENSG00000259826, ENSG00000259827, ENSG00000259843, ENSG00000259867, ENSG00000259923, ENSG00000259953, ENSG00000260000, ENSG00000260005, ENSG00000260007, ENSG00000260018, ENSG00000260081, ENSG00000260082, ENSG00000260093, ENSG00000260101, ENSG00000260148, ENSG00000260170, ENSG00000260213, ENSG00000260219, ENSG00000260233, ENSG00000260281, ENSG00000260282, ENSG00000260285,
ENSG00000260302, ENSG00000260352, ENSG00000260403, ENSG00000260430, ENSG00000260475, ENSG00000260493, ENSG00000260519, ENSG00000260526, ENSG00000260537, ENSG00000260549, ENSG00000260565, ENSG00000260572, ENSG00000260584, ENSG00000260641, ENSG00000260657, ENSG00000260702, ENSG00000260714, ENSG00000260729, ENSG00000260735, ENSG00000260742, ENSG00000260778, ENSG00000260806, ENSG00000260874, ENSG00000260892, ENSG00000260924,
ENSG00000260944, ENSG00000261017, ENSG00000261029, ENSG00000261067, ENSG00000261071, ENSG00000261130, ENSG00000261147, ENSG00000261202, ENSG00000261220, ENSG00000261239, ENSG00000261242, ENSG00000261420, ENSG00000261423, ENSG00000261427, ENSG00000261431, ENSG00000261459, ENSG00000261485, ENSG00000261487, ENSG00000261514, ENSG00000261553, ENSG00000261575, ENSG00000261595, ENSG00000261691, ENSG00000261717, ENSG00000261884,
ENSG00000261886, ENSG00000262099, ENSG00000262302, ENSG00000262304, ENSG00000262352, ENSG00000262434, ENSG00000262481, ENSG00000262583, ENSG00000262587, ENSG00000262633, ENSG00000262660, ENSG00000262670, ENSG00000262879, ENSG00000262903, ENSG00000262920, ENSG00000263020, ENSG00000263063, ENSG00000263146, ENSG00000263212, ENSG00000263293, ENSG00000263307, ENSG00000263627, ENSG00000263809, ENSG00000263884, ENSG00000263917,
ENSG00000263934, ENSG00000263963, ENSG00000264057, ENSG00000264070, ENSG00000264148, ENSG00000264187, ENSG00000264300, ENSG00000264443, ENSG00000264538, ENSG00000264589, ENSG00000264668, ENSG00000264860, ENSG00000264920, ENSG00000265008, ENSG00000265028, ENSG00000265257, ENSG00000265451, ENSG00000265574, ENSG00000265690, ENSG00000265818, ENSG00000265888, ENSG00000265982, ENSG00000266036, ENSG00000266149, ENSG00000266202,
ENSG00000266302, ENSG00000266441, ENSG00000266824, ENSG00000266865, ENSG00000266929, ENSG00000266950, ENSG00000266969, ENSG00000267001, ENSG00000267036, ENSG00000267059, ENSG00000267110, ENSG00000267121, ENSG00000267125, ENSG00000267140, ENSG00000267147, ENSG00000267228, ENSG00000267239, ENSG00000267261, ENSG00000267278, ENSG00000267280, ENSG00000267282, ENSG00000267314, ENSG00000267322, ENSG00000267334, ENSG00000267352,
ENSG00000267375, ENSG00000267395, ENSG00000267416, ENSG00000267432, ENSG00000267446, ENSG00000267475, ENSG00000267552, ENSG00000267598, ENSG00000267642, ENSG00000267676, ENSG00000267699, ENSG00000267737, ENSG00000267740, ENSG00000267750, ENSG00000267751, ENSG00000267778, ENSG00000267799, ENSG00000267852, ENSG00000267858, ENSG00000267905, ENSG00000267952, ENSG00000267980, ENSG00000267986, ENSG00000268061, ENSG00000268107,
ENSG00000268173, ENSG00000268186, ENSG00000268230, ENSG00000268361, ENSG00000268364, ENSG00000268434, ENSG00000268614, ENSG00000268643, ENSG00000268729, ENSG00000268751, ENSG00000268784, ENSG00000268790, ENSG00000268797, ENSG00000268858, ENSG00000269019, ENSG00000269026, ENSG00000269038, ENSG00000269139, ENSG00000269151, ENSG00000269303, ENSG00000269352, ENSG00000269403, ENSG00000269469, ENSG00000269547, ENSG00000269590,
ENSG00000269800, ENSG00000269859, ENSG00000269921, ENSG00000269961, ENSG00000269968, ENSG00000270024, ENSG00000270084, ENSG00000270177, ENSG00000270299, ENSG00000270405, ENSG00000270412, ENSG00000270419, ENSG00000270504, ENSG00000270598, ENSG00000270604, ENSG00000270607, ENSG00000270673, ENSG00000270705, ENSG00000270761, ENSG00000270876, ENSG00000270982, ENSG00000270993, ENSG00000271040, ENSG00000271099, ENSG00000271119,
ENSG00000271192, ENSG00000271200, ENSG00000271335, ENSG00000271380, ENSG00000271443, ENSG00000271474, ENSG00000271576, ENSG00000271707, ENSG00000271711, ENSG00000271727, ENSG00000271741, ENSG00000271784, ENSG00000271853, ENSG00000271855, ENSG00000271857, ENSG00000271888, ENSG00000271938, ENSG00000271949, ENSG00000271991, ENSG00000272057, ENSG00000272078, ENSG00000272081, ENSG00000272086, ENSG00000272104, ENSG00000272135,
ENSG00000272139, ENSG00000272145, ENSG00000272146, ENSG00000272162, ENSG00000272172, ENSG00000272192, ENSG00000272195, ENSG00000272205, ENSG00000272259, ENSG00000272269, ENSG00000272273, ENSG00000272297, ENSG00000272384, ENSG00000272410, ENSG00000272438, ENSG00000272459, ENSG00000272502, ENSG00000272523, ENSG00000272524, ENSG00000272525, ENSG00000272556, ENSG00000272562, ENSG00000272645, ENSG00000272647, ENSG00000272657,
ENSG00000272663, ENSG00000272677, ENSG00000272679, ENSG00000272692, ENSG00000272710, ENSG00000272721, ENSG00000272734, ENSG00000272741, ENSG00000272752, ENSG00000272762, ENSG00000272772, ENSG00000272801, ENSG00000272822, ENSG00000272853, ENSG00000272888, ENSG00000272894, ENSG00000272896, ENSG00000272916, ENSG00000272931, ENSG00000272933, ENSG00000272967, ENSG00000272969, ENSG00000272994, ENSG00000273004, ENSG00000273025,
ENSG00000273047, ENSG00000273084, ENSG00000273106, ENSG00000273129, ENSG00000273137, ENSG00000273154, ENSG00000273155, ENSG00000273179, ENSG00000273184, ENSG00000273189, ENSG00000273217, ENSG00000273249, ENSG00000273269, ENSG00000273270, ENSG00000273340, ENSG00000273341, ENSG00000273345, ENSG00000273432, ENSG00000273433, ENSG00000273472, ENSG00000273571, ENSG00000273596, ENSG00000273674, ENSG00000273734, ENSG00000273784,
ENSG00000273796, ENSG00000273908, ENSG00000273961, ENSG00000273998, ENSG00000274086, ENSG00000274259, ENSG00000274269, ENSG00000274430, ENSG00000274605, ENSG00000274760, ENSG00000274798, ENSG00000274874, ENSG00000274922, ENSG00000274977, ENSG00000275038, ENSG00000275198, ENSG00000275294, ENSG00000275372, ENSG00000275468, ENSG00000275559, ENSG00000275589, ENSG00000275613, ENSG00000275630, ENSG00000275645, ENSG00000275646,
ENSG00000275674, ENSG00000275948, ENSG00000276087, ENSG00000276089, ENSG00000276107, ENSG00000276141, ENSG00000276386, ENSG00000276530, ENSG00000276609, ENSG00000276771, ENSG00000276784, ENSG00000276805, ENSG00000277072, ENSG00000277108, ENSG00000277119, ENSG00000277142, ENSG00000277460, ENSG00000277502, ENSG00000277511, ENSG00000277524, ENSG00000277553, ENSG00000277599, ENSG00000277602, ENSG00000277782, ENSG00000277830,
ENSG00000277867, ENSG00000277878, ENSG00000278013, ENSG00000278020, ENSG00000278050, ENSG00000278144, ENSG00000278217, ENSG00000278380, ENSG00000278404, ENSG00000278822, ENSG00000278915, ENSG00000278934, ENSG00000278952, ENSG00000278966, ENSG00000278982, ENSG00000279035, ENSG00000279041, ENSG00000279063, ENSG00000279069, ENSG00000279073, ENSG00000279075, ENSG00000279136, ENSG00000279140, ENSG00000279161, ENSG00000279174,
ENSG00000279198, ENSG00000279212, ENSG00000279253, ENSG00000279257, ENSG00000279259, ENSG00000279283, ENSG00000279296, ENSG00000279306, ENSG00000279329, ENSG00000279363, ENSG00000279369, ENSG00000279407, ENSG00000279422, ENSG00000279444, ENSG00000279446, ENSG00000279491, ENSG00000279495, ENSG00000279504, ENSG00000279539, ENSG00000279576, ENSG00000279584, ENSG00000279601, ENSG00000279602, ENSG00000279605, ENSG00000279609

Factor: NCAPH2 (non-SMC condensin II complex subunit H2)
